Organism: Danio rerio
Source: Alliance of Genome Resources disease annotations
Evidence codes: IEA electronic annotation

Associated genes (1):
- rpl35a (ribosomal protein L35a): implicated via orthology, IEA based on RPL35A (Hsa)

Disease: Diamond-Blackfan anemia 5
A Diamond-Blackfan anemia that has material basis in heterozygous mutation in the RPL35A gene on chromosome 3q29.
Identifier: DOID:0111883
Synonyms: DBA5; RPL35A-RELATED CONDITION; RPL35A-related Diamond-Blackfan anemia
Parent terms: is a autosomal dominant disease; is a Diamond-Blackfan anemia
